ZNF44 (zinc finger protein 44)
Homo sapiens, ChEA3 tissue library, colon

Content: genes co-expressed with the factor in samples of this tissue

Co-expressed genes (300):
ACOT11, CATSPER2, ZNF774, DAPK2, DMAC2L, KLF8, ZNF224, ZNF675, MAP3K13, RRN3P3, LRIG2, PDE6A, GTF2IRD2, DNAH7, ZNF529, SCAND2P, ZNF844, ABCC13, PLEKHA5, FAM186A, TRMT9B, ZNF891, SZT2, PGBD2, ZNF814,
ZNF440, C2orf92, WHAMMP3, SPECC1, ZNF605, ZNF493, MPV17L, ASPA, ZFP14, GTF2IRD2B, ZNF813, ALPK1, SSTR2, USP8, PDE4DIP, ZC3H6, CFLAR, CCDC144A, ZNF562, MAGI2, AC073333.1, ME2, CYB5R5, DMC1, CFAP69,
ZNF788P, CCDC30, GK5, GTF2IP7, ZNF37BP, NWD1, TPTE2P2, TRIM56, ESR2, BBIP1, KCNB1, SLC25A16, ZSCAN30, RP11-169L17.3, FRK, LPIN3, CTD-2554C21.2, SPTLC3, KIAA2012, LASP1NB, ZNF101, KLRD1, PDE11A, ADAM32, ARHGAP28,
IPO5P1, SPATA6L, ZNF765, SLC1A6, ZNF611, ANKRD7, TCAF2, CNR2, CFAP251, SCART1, ZNF506, ZNF83, MDM4, NPAP1, NOS2P3, AKR1B15, ZNF527, ZKSCAN3, AVL9, ZNF445, FAM47E, SLC25A45, UNC80, FAM228B, ZNF667,
ZNF500, CYP4F8, ZNF626, RP11-597D13.7, SLITRK5, RSKR, MCF2L2, FBXO15, NRDE2, CACNA1A, NPHP3, CFAP92, FBXL20, ERVW-1, SLFN12L, CYP46A1, CCL16, HNRNPA1P54, CACNG8, ABHD18, CLN5, AC027612.3, CLN3, RHD, ZNF320,
SNTN, TIGD1, AP006285.1, AP006285.2, ZNF26, RP11-58E21.1, PXMP4, RAX2, ZNF826P, CCDC144BP, SV2B, NANOG, TMEM78, ZNF383, ZNF549, ZNF619, RNF125, INPP5B, LRRC37A2, ZNF471, YWHAQP5, ZNF439, TNR, CATSPERG, POU5F2,
RRN3P1, MED28, ZNF559, FGF13, PCDHA4, HTN1, TPH2, CCDC125, GRM1, HYPK, TMEM213, SLC30A4, C2CD3, NFX1, SLC19A3, ZNF333, LRRC69, HTN3, FBXO24, FAM227A, AC009060.1, INTU, KIR3DX1, NXNL2, LINC00680,
PGBD4, HERC4, ZNF385C, RP5-1000K24.2, ZNF419, CCDC122, SRGAP1, GPR137C, P2RX5-TAX1BP3, GALR1, KYNU, KIF6, ZNF430, AACS, TTC39B, TRAPPC3L, AP002962.1, SCRG1, WHAMMP2, ZNF674, ZNF480, CFL1P1, NEGR1, PLEKHA1, ZC3H11D,
PLEKHD1, FBXW12, TBC1D7, TMEM106B, C3orf62, LCLAT1, AL022344.2, GATAD1, RPS6KA5, MTO1, FRRS1L, FNTA, TOGARAM2, RP11-483G21.3, ZNF829, PRDM7, RP11-307A17.2, RP5-859M6.1, TMEM68, TTC6, EYS, PTGR3, ZNF630, MYCBPAP, SLC35E3,
CSPG4P12, ZNF780A, ZFP42, WNT2B, EFCAB12, KIN, ZNF431, GPR82, SLC7A14, ZNF486, TGM5, SLC19A4P, ATP6V0A2, NABP1, ZNF382, ZNF169, TP63, HINFP, EMP2, RP11-586D19.1, TLCD2, PKD1L2, TEX9, MLANA, ZNF780B,
ZYG11A, GABPB2, BEND2, L2HGDH, LYRM7, AP003068.18, PRAMEF14, ZNF660, ZNF99, ANKRD18B, RP11-484L7.2, CCDC38, ATAD3C, SLC36A2, CICP27, SLC22A25, EML6, DRC8, GLB1L3, RP5-961K14.2, FAM153CP, HSP90AB7P, HYDIN, ANKRD20A19P, YIPF4,
OR11A1, ORC6, TRPV1, SAG, ADGRD2, TEX35, ZNF726, EFCAB6, SIRT5, ZBTB8B, ATXN3, ZNF766, DNAJB7, FAM153A, RP11-646I6.3, GOLGA2P5, UNC13C, OPRM1, SHISAL2A, RGSL1, PUS7L, PEX26, AC008132.13, CYP17A1, HYCC2
